temporal
Homo sapiens, Harmonizome dataset GeneRIF Biological Term Annotations

Set type: biological term
Association: gene-biological term associations from literature-supported statements describing functions of genes
Measurement: association by literature curation

Genes (384):
MIR146A, TNFSF13B, SNCA, SLC16A7, DCDC2, BRAP, CYP46A1, STIM2, SMN1, HTR1A, PINK1, HNRNPC, TLR4, VHL, CST3, TP53, C3, DNMT3A, TACR1, WAS, SHH, TXN, ADK, POU5F1, SIRT1,
APOE, BMAL1, GRIK1, ITGB1, GRN, DNMT1, UBE2N, CFLAR, GRB2, TFAP2A, YWHAZ, TOX4, CBL, MIR494, BDNF, SLC39A6, FHOD1, TGFB2, JAK2, HBG2, CDK1, PANX1, BRCA1, NDUFV2, EIF4A2,
DLG2, RPE65, LOC100128226, SMAD3, DTNBP1, PRKCB, AKAP9, TRPV1, CORT, AKAP12, SOD1, ZNF804A, SV2A, MICAL1, IL6, MDM2, NDUFB5, IL33R, KL, MOS, AQP1, NTRK2, SLC1A2, NOTCH3, SRRD,
SLC16A1, MIR17HG, MX1, STMN1, GRIA1, SCN1A, SLC26A5, ACE, CCND1, RPS10, MYCBP2, SERPINB5, KCNJ2, SGK1, PRKCA, HNRNPA2B1, KLRK1, BCAR3, SNU13, CCR5, KLF4, RPL13, BRAF, RELN, MAPK3,
OMG, KCNJ10, GPHN, NFIX, CDC42, NYX, PAX6, ITSN2, KCNA3, CALCRL, PPP1R10, IFNG, CCNB1, SORT1, NHERF1, DRD1, APP, CALM1, AMER1, EPOR, SERPINE2, EGR1, GABRB3, BID, SELL,
PTK2, GABRA1, HK1, SENP2, ESR1, CARHSP1, IL2, BACE1, SLIT2, FZR1, FGFR3, RAMP3, CAPN1, ASTL, S100A5, GRIN2A, TFPI, HBB, TET2, CXCR4, MT2A, GAB2, IL1RN, GAD2, WDR81,
SV2C, CDC20, DBN1, TERT, PER3, AIMP1, STON2, LIF, MOG, MTNR1B, CASP3, HIF1A, MMP9, ASPM, IL17A, SOS2, KDR, MAPT, IDH1, KCNMB4, OPRM1, ALDOC, CYP27A1, MYC, HAPLN2,
MSLN, KIF18A, KCNQ2, LBR, ERMN, H3C6, SLC39A4, DBH, DGCR8, GDNF, GAD1, MMP2, ACAN, CXCL8, GRIA3, SSTR2, CPA6, PPP4C, ITGAM, JUN, CCN2, SLC29A1, PPP3CA, SPTAN1, HTR2A,
GABRB1, SCNN1B, SCN2A, HDAC2, SFTPA2, H2BC21, TNFRSF1A, CYBB, MIP, MKNK1, IDH2, DRD3, CNTF, RAB7A, FGF2, DAPK1, LRRK2, SORL1, SLC18A2, MTOR, VAV3, DFFB, ITGA2, TGFB1, NOS1,
DBP, KCNK9, TIMP1, NDUFS6, DRD5, NEFM, SELP, SENP1, MIR142, SIRPB1, LGI1, IHH, RGS9BP, NRG1, VSNL1, NDUFS3, RAMP2, OXTR, SOX2, HBEGF, TUBB4B, EGFR, EIF2S1, NFKB1, GABRB2,
CLTB, TPST2, PPP1R1B, IL33, REST, GRIN2B, PHB1, OPA1, CNP, CPLX2, CNR1, HTR7, GRIA2, MECP2, TUBB, BDKRB2, CDKN1A, BCAR1, CHRM2, DISC1, SLC1A3, GLUL, SV2B, KMT2A, DAO,
FAM3C, PEBP1, GSK3B, RNH1, PER1, COMT, TPST1, DDX21, KCNQ5, ADORA3, PDGFB, PERP, HSPBAP1, MBP, STAT3, STIM1, CDC14A, SPRY2, SLC6A4, NKX2-1, ACOT7, PER2, COCH, CKM, NTS,
PNOC, S100A13, CA2, NEFL, SCN3B, DPYSL2, CXCL12, SLC17A6, PDYN, RTN4, GABBR2, ADIPOQ, GFAP, DRD4, CTSD, FLT1, AQP4, SCNN1G, POLR2A, TARDBP, ANP32A, S100B, ATF3, YWHAH, IL11,
CHD7, MTUS2, TSPO, YWHAG, PRNP, FMR1, PTGS2, ABCB1, DAOA, KCNK3, GNA11, KCNAB1, CTNND2, PTEN, ANKK1, MIR204, PLK1, S100A4, RASGRF1, PANX2, MGMT, DRD2, CACNA1C, GJB2, KCNQ1,
CALHM1, PARK7, CALCA, TNF, UBB, TLN2, RAMP1, TGFB3, LAMB1, SNX25, KAT2B, COL18A1, ADCY9, MAP2, MIR218-1, MAPK1, MAPRE1, CRY2, MED1, SLC1A5, NCF1, IL1B, APLN, PLD1, RAB4A,
SERPINE1, GRM1, RIGI, GABBR1, GRIN1, BMP7, NOTCH4, HMOX1, GH1
